Organism: Homo sapiens
Source: Harmonizome dataset GWASdb SNP-Phenotype Associations
Set type: phenotype
Association: gene-phenotype associations by manual GWAS curation
Measurement: genetic association by data aggregation from genome-wide association and other genetic association studies

Genes (365):
HLA-DRA, IL23R, STAT4, TSBP1, LPP, ATG16L1, NOTCH4, TNXB, BLTP1, OTUD3, ATXN2, ITGAM, HLA-DPA1, ERBB3, BAG6, TAP2, MCCD1, CARINH, HLA-F-AS1, EHMT2, CLEC16A, HLA-DMB, C2, NAA25, CD58,
NKX2-3, ETS1, CTSH, HLA-DQA2, HLA-DQB2, HLA-DRB4, IL13, EVI5, TAGAP, ZGPAT, CFB, TRAF1, TNFRSF1A, TNFSF14, AHI1, TNPO3, LACC1, BTNL2, PUS10, TNIP1, HLA-DQA1, TNFAIP3, GSDMB, CEP43, MST1,
MMEL1, BACH2, GLIS3, ANKRD55, CD86, SIRPG, IL2RA, HLA-DMA, CCR6, CD69, IFIH1, PRKD2, CYP24A1, METTL1, CDSN, PSORS1C1, POU5F1, CTLA4, CBLB, STAT3, SP140, PTPN2, TNFSF15, TCF19, SLC30A7,
KIF1B, BANK1, RNF5, BRD2, NCOA5, SPRED2, PPT2, CDKAL1, ZMIZ1, STAT2, LOC100506459, ITLN1, JAZF1, INAVA, ATXN2L, AGAP2, HORMAD2, SBNO2, DHX16, ICOSLG, AGER, TIMMDC1, MALT1, CD247, CD6,
IGF2, PHRF1, DKKL1, MAPK1, ZNF767P, SKAP2, ICOS, RNASEL, HLA-DPB1, PXK, PLEK, PVT1, ARHGAP31, CD40, CLECL1, CD226, SPATA2, MPV17L2, MERTK, C6orf15, ADAD1, SLC15A2, UBASH3A, BATF, CIMAP1B,
IL7R, CTNNA3, MLANA, ZFP90, LOC100506047, SLC44A4, IL17REL, MACIR, FAM107A, HLA-F, RPS6KB1, KCNMA1, ZBTB46, MANBA, SOX5, PRRC2A, HSPA1L, WHR1, MGAT5, EPS15L1, SKIC2, HCG22, HACE1, PRKRA, SPEF2,
LOC100294145, NELFE, SAE1, AK5, SUMF1, MSH5, MPHOSPH9, MYNN, SNHG28, TMEM39A, CLSTN2, SYK, GRB10, ARHGEF10, GPC5, PVR, ZNF433, KIF21B, VAV2, TRIM31, KANK1, MUCL3, LINC01551, ASAP1, PDZRN4,
CSMD1, LEKR1, NDFIP1, DNAJB11, RAPGEF5, RPL5, RREB1, RELN, FCRL3, NRXN1, MOG, C1GALT1, ALPK2, TRIM2, EGFL6, CHST12, PLCL2, NLRP11, CARMIL1, SLC24A3, TIAM1, TOGARAM2, TLL1, PCSK5, YWHAG,
MET, AXDND1, OPCML, TG, KPNB1, IL12A, LOC100506023, NCKAP5, GPR75-ASB3, SAMD12, VTI1A, POPDC3, POU2F3, FHIT, DDX39B, IMMP2L, HSDL1, ETV6, CDH18, PCDH7, DYSF, DIPK1A, ELMO1, ERBB4, PHACTR2,
HS6ST3, TRIM10, HDAC9, SDCBP2, NXN, TBC1D4, CLDN14, RNF213, PARD3B, TNKS, SMAD3, EFNA5, APBB1IP, MCTP2, CNDP2, GRM7, DGKQ, DPPA2, PKIA, HEMK1, RBMS3, CCHCR1, MAML3, GATC, CYFIP1,
NKAIN2, ALDH1A2, EVA1A, HSD17B2, CD300A, ZNF423, NSD1, CASK, COL27A1, SLIT3, NPHS2, DENND1A, ERG, TGFBR3, LRRC4C, PSORS1C2, ANKRD26P3, GRIK1, NRG1, GALNT17, CTNND2, STX8, E2F5, MAGEB10, TNP2,
RBFOX1, TRAPPC9, ST6GALNAC3, LOC388210, CACNA2D1, CPVL, MUC22, PTCHD1-AS, CPE, KSR2, ARHGEF12, CADM2, MUC21, SYN3, ZBTB20, CRACD, CPNE4, AACS, RIN2, BABAM2, ARHGEF3, TRIM26, ASB3, APOM, DNAAF4,
A2ML1, PLXNA2, CNTN6, ROBO2, OSBP2, NCF4, IL6, EPHA6, SFSWAP, LOC158435, RPS6KA1, ARHGAP17, PPP3CA, ZFP69, IL7, RAB3B, HNRNPLL, RRP1B, ALK, ARMC9, GFI1, AGBL1, KDM4C, TSPAN16, IRAK2,
GRIK4, GIMAP1-GIMAP5, DSCAML1, NOL10, TENM4, CENPM, AGPAT1, CHODL, RSPO2, NPAS3, C1QB, SUSD3, DOCK2, SORBS2, CADPS2, FBXO32, USP8, HPGDS, DNM3, LRRK1, UNC5B, PTGER3, CTNNA2, ICAM3, PDZD2,
CDH11, TTYH2, IL12RB2, HAPLN1, COL25A1, PAK5, TAFA1, MXD1, HDGFL3, DIAPH1, CYB5B, LOC440600, KLRB1, DSCAM, STK39

Set: abnormality of the skull base
An abnormality of the base of the skull, which forms the floor of the cranial cavity and separates the brain from other facial structures. The skull base is made up of five bones: the ethmoid, sphenoid, occipital, paired frontal, and paired parietal bones, and is subdivided into 3 regions: the anterior, middle, and posterior cranial fossae. The petro-occipital fissure subdivides the middle cranial fossa into 1 central component and 2 lateral components. (Human Phenotype Ontology, HP_0002693)
Link: http://jjwanglab.org/gwasdb/gwasdb2/gwasdb2/go_trait/HP:0002693
